# Hypertrophic neuropathy of Dejerine-Sottas

Organism: Homo sapiens
Source: Enrichr library Rare Diseases AutoRIF ARCHS4 Predictions
Set type: genes associated with a disease
Resource: https://amp.pharm.mssm.edu/geneshot/

Genes (200):
RP5-1187M17.10, MAP3K10, DNAJC5, CAMK2A, DAB2IP, KIF1A, GNL1, ARF3, THRA, GNB1, DYNC1H1, MAPK8IP3, MBP, ADAM11, SLC17A7, SLC6A17, DNAJC6, FAM168B, CEND1, CERCAM, ARHGEF25, PPFIA4, NRXN2, MOG, NFE2L1,
GIT1, WBP2, RAP1GAP, SPTBN4, PPFIA3, KCNJ10, SREBF2, APBB1, HCN2, TMEM235, BCL2L2, TPPP, APP, KIAA0513, PPP3R1, DAAM2, ACAP3, PACS2, TMEM63B, PDZD4, PTPA, BRSK1, CIC, PRKAR1B, MPRIP,
NACC2, ADGRB2, MTSS2, NGEF, IGSF8, ATP1A3, TMEM151A, RAB3A, COBL, YWHAH, MEGF8, SORT1, RALGDS, ATP6V0A1, RUSC2, MOBP, LGI3, CDK18, PHYHIP, PACSIN1, DLG4, SYN2, CPLX2, HAPLN2, STXBP1,
ABR, CADM3, SLC22A17, LYNX1, ARHGAP21, TEF, IDS, TUBB4A, TOM1L2, APLP1, CEP170B, TOLLIP, MYRF, ZC3H7B, TMEM151B, NCS1, CLIP2, DYNLL2, ARHGEF11, PRKCZ, CDC42BPB, ATP2B2, SBF1, SEPTIN4, PTGDS,
ATXN7L3, NDRG2, PLP1, ERMN, RAPGEF5, GABBR1, TBC1D9B, GAS7, HPCAL4, SNCB, ITPK1, GNAO1, TNPO2, SPTBN2, SNAP25, PAQR6, FAM168A, MAPRE3, SPTAN1, ARHGAP35, AP2B1, ABCA2, AGAP3, FAIM2, IPO13,
KCTD2, STX1B, MAG, MAPK8IP1, ADORA1, ATP2A2, PRNP, NDRG4, OPALIN, MAP4, CAMTA2, PLEKHM2, PKD1, KIF5A, CNP, PPP2R5B, CARNS1, SNPH, SPTBN1, MTURN, SYN1, SLC25A23, DIRAS1, DNM1, PIP5K1C,
MAP1A, PLXNB3, KIF1C, DNAJB2, PPP2R2C, DCTN1, MAP6D1, CNTNAP1, FGF1, MINK1, SMG5, LMTK3, FAM131B, CALM3, PI4KA, KLC2, PRRC2A, CTIF, ASPNAT, RIMS3, EPB41L1, NEURL4, INTS1, TAOK2, DBNDD2,
SCAF1, GRIN1, YWHAG, CLSTN3, SEPTIN5, GDI1, CPLX1, ATN1, SLC1A2, SLC12A5, FBXL16, UPF1, SEPTIN8, VSNL1, KCNJ9, NCDN, LMTK1, BSN, CAMKK2, PLEKHB1, ARHGEF4, CLPTM1, AK5, PLEKHH1, GPRC5B
